Organism: Xenopus laevis
Source: Gene Ontology annotations
Aspect: cellular component
Evidence codes: IDA direct assay; IEA electronic annotation; ISS sequence or structural similarity

Genes annotated directly (14):
- elavl1.L (ELAV like RNA binding protein 1 L homeolog): located in, IDA PMID:19458392; IEA
- akt2.S (v-akt murine thymoma viral oncogene homolog 2 S homeolog): located in, ISS
- cfl1.L (cofilin 1 (non-muscle) L homeolog): located in, IDA PMID:8603919; IEA
- cfl1.S (cofilin 1 (non-muscle) S homeolog): located in, IDA PMID:8603919; IEA
- tes.L (testin LIM domain protein L homeolog): located in, IDA PMID:16554046; IEA
- melk.L (maternal embryonic leucine zipper kinase L homeolog): located in, IDA PMID:16159311
- septin2.L (septin 2 L homeolog): colocalizes with, IDA PMID:20671153
- wdpcp.L: colocalizes with, IDA PMID:20671153
- septin2.S (septin 2 S homeolog): colocalizes with, ISS
- elavl2.L (ELAV like neuron-specific RNA binding protein 2 L homeolog): located in, IDA PMID:19458392; IEA
- grip2.L (glutamate receptor interacting protein 2 L homeolog): located in, IDA PMID:17936745
- dvl2.L (dishevelled segment polarity protein 2 L homeolog): located in, IDA PMID:10330403
- elavl1.S (ELAV like RNA binding protein 1 S homeolog): located in, IDA PMID:19458392; IEA
- akt2.L (v-akt murine thymoma viral oncogene homolog 2 L homeolog): located in, ISS

Genes annotated directly: located in, IEA (44):
- bfsp1.L (beaded filament structural protein 1 L homeolog)
- cd302.S (CD302 molecule S homeolog)
- cfl2.L (cofilin 2 (non-muscle) L homeolog)
- cfl2.S (cofilin 2 (non-muscle) S homeolog)
- cttn.L (cortactin L homeolog)
- cttn.S (cortactin S homeolog)
- cttnbp2.L (cortactin binding protein 2 L homeolog)
- dbn1.L (drebrin 1 L homeolog)
- dbn1.S (drebrin 1 S homeolog)
- dbnl.L (drebrin like L homeolog)
- dbnl.S (drebrin like S homeolog)
- dctn1.S (dynactin subunit 1 S homeolog)
- dctn4.L (dynactin subunit 4 L homeolog)
- dctn4.S (dynactin subunit 4 S homeolog)
- dst.L (dystonin L homeolog)
- elavl2.S (ELAV like neuron-specific RNA binding protein 2 S homeolog)
- elavl3.L (ELAV like neuron-specific RNA binding protein 3 L homeolog)
- elavl4.L (ELAV like neuron-specific RNA binding protein 4 L homeolog)
- epb41.S (erythrocyte membrane protein band 4.1 S homeolog)
- eps8.L (epidermal growth factor receptor pathway substrate 8 L homeolog)
- eps8.S (epidermal growth factor receptor pathway substrate 8 S homeolog)
- fgf1.L (fibroblast growth factor 1 L homeolog)
- fnbp1.L (formin binding protein 1 L homeolog)
- fnbp1l.L (formin binding protein 1 like L homeolog)
- fnbp1l.S (formin binding protein 1 like S homeolog)
- gnai1.L (guanine nucleotide binding protein (G protein), alpha inhibiting activity polypeptide 1 L homeolog)
- ilk.S (integrin linked kinase S homeolog)
- lasp1.L (LIM and SH3 protein 1 L homeolog)
- lasp1.S (LIM and SH3 protein 1 S homeolog)
- myh9.L (myosin heavy chain 9 L homeolog)
- myh9.S (myosin heavy chain 9 S homeolog)
- myo1d.L (myosin ID L homeolog)
- myo1d.S (myosin ID S homeolog)
- pard3.L
- pard3.S
- pxn.L (paxillin L homeolog)
- pxn.S (paxillin S homeolog)
- ric8a.L (RIC8 guanine nucleotide exchange factor A L homeolog)
- ric8a.S (RIC8 guanine nucleotide exchange factor A S homeolog)
- ric8b.L (RIC8 guanine nucleotide exchange factor B L homeolog)
- sptbn2.L (spectrin, beta, non-erythrocytic 2 L homeolog)
- tes.S (testin LIM domain protein S homeolog)
- traf6.L (TNF receptor associated factor 6 L homeolog)
- traf6.S (TNF receptor associated factor 6 S homeolog)

Genes annotated directly: located in, ISS; IEA (4):
- anln.L (anillin, actin binding protein L homeolog)
- dctn1.L (dynactin subunit 1 L homeolog)
- epb41.L (erythrocyte membrane protein band 4.1 L homeolog)
- gnai1.S (guanine nucleotide binding protein (G protein), alpha inhibiting activity polypeptide 1 S homeolog)

Further genes annotated to more specific terms (15):
- actn1.L (actinin alpha 1 L homeolog)
- actn1.S (actinin alpha 1 S homeolog)
- exoc2.L (exocyst complex component 2 L homeolog)
- exoc3.L (exocyst complex component 3 L homeolog)
- exoc3l1.L (exocyst complex component 3-like 1 L homeolog)
- exoc3l2.S (exocyst complex component 3-like 2 S homeolog)
- exoc4.L (exocyst complex component 4 L homeolog)
- exoc6.L (exocyst complex component 6 L homeolog)
- exoc6b.S (exocyst complex component 6B S homeolog)
- exoc7.L (exocyst complex component 7 L homeolog)
- exoc8.S (exocyst complex component 8 S homeolog)
- septin7.L (septin 7 L homeolog)
- sptb.L (spectrin beta, erythrocytic L homeolog)
- sptbn1.L (spectrin, beta, non-erythrocytic 1 L homeolog)
- sptbn4.L (spectrin, beta, non-erythrocytic 4 L homeolog)

GO term: cell cortex
The region of a cell that lies just beneath the plasma membrane and often, but not always, contains a network of actin filaments and associated proteins.
Identifier: GO:0005938
Parent terms: is a cytoplasm; part of cell periphery
Child terms with annotated genes: exocyst (9); cortical cytoskeleton (6); septin complex (1); cell cortex region (1)
